# Leber congenital amaurosis

Organism: Homo sapiens
Source: Human Protein Atlas

Genes (27):
NMNAT1, IMPDH1, SDCCAG8, RDH12, NPHP1, IFT54, CRB1, NPHP4, KCNJ13, AIPL1, WDR19, RPE65, GDF6, IQCB1, GUCY2D, SPATA7, USP45, CEP290, TULP1, RD3, LCA5, TUBB4B, CRX, LRAT, MYO7A,
CNGA3, RPGRIP1
